# bowel dysfunction

Organism: Rattus norvegicus
Source: Alliance of Genome Resources disease annotations
Evidence codes: IEA electronic annotation; IEP expression pattern

Associated genes (5):
- Gdnf (glial cell derived neurotrophic factor): marker, IEP PMID:35218624
- Kit (KIT proto-oncogene receptor tyrosine kinase): marker, IEP PMID:33792838
- Kitlg (KIT ligand): marker, IEP PMID:33792838
- Mir222 (microRNA 222): marker, IEP PMID:33792838
- Snca (synuclein alpha): implicated via orthology, IEA based on SNCA (Hsa)

Further genes annotated to more specific terms (2):
Cask, Med12

Identifier: DOID:9779
Parent terms: is a intestinal disease
Child terms with annotated genes: Constipation (2)
